Organism: Homo sapiens
Source: Enrichr library Rummagene signatures
Set type: gene sets mined from supplementary tables of open-access papers
Resource: https://rummagene.com/

Labelled up (16):
- EIF3A (eukaryotic translation initiation factor 3 subunit A)
- CD59 (CD59 molecule (CD59 blood group))
- ABCC4 (ATP binding cassette subfamily C member 4 (PEL blood group))
- NANOS1 (nanos C2HC-type zinc finger 1)
- SIPA1L3 (signal induced proliferation associated 1 like 3)
- CPT1A (carnitine palmitoyltransferase 1A)
- ALDH1A1 (aldehyde dehydrogenase 1 family member A1)
- LPIN3 (lipin 3)
- PLEKHG5 (pleckstrin homology and RhoGEF domain containing G5)
- NINJ1 (ninjurin 1)
- SLC11A2 (solute carrier family 11 member 2)
- NEFM (neurofilament medium chain)
- CLCN4 (Cl-/H+ antiporter 4)
- RIMS4 (regulating synaptic membrane exocytosis 4)
- GCN1 (GCN1 activator of EIF2AK4)
- TGFBRAP1 (transforming growth factor beta receptor associated protein 1)

Gene list: PMC9538974-JCB 202111137 TableS3.xlsx-AD16 EX527 Up Genes GO BP-Unnamed 140
Study: PMC9538974
